Transcription factor: ZNF580 (zinc finger protein 580) (part 3 of 3)
Species: Homo sapiens
Database: TFLink, small- and large-scale evidence

Targets, continued:
RPS14 SWAP70 SNX9 NDUFB8 TRAIP STEAP3 VPS72 RDH11 EFNA4 SPIN3 RNF220 ZNF92 TLE6 STX6 TRIM11 CDKL3 ZNF182 COCH IGBP1 TMEM25 EXOSC9 SUN3 THAP9 KATNBL1 VPS37C
XYLT2 CRBN DEPDC4 GOLIM4 CCND1 UGT2A3 ZNF225 AP2A2 USE1 FNBP4 KLHL11 AHCTF1 MARK4 PRAP1 NFATC4 MLLT10 NDUFC2 XRN1 CAP2 PINX1 FANCM NGEF METTL21A ELF3 ISM2
ACAD10 MRGBP IGF2R VAMP1 ANXA11 SKA3 ANXA2R PSMA2 PMS1 PNRC1 REXO2 CCDC102B TOM1 GABPB1 CDKN2D EEPD1 SLC25A53 SLC25A20 ASB6 PSMB3 CNOT10 DNAAF11 POLD1 LSM5 UBE3B
RANBP3 DENR SLC26A1 FLII MARVELD2 RNF149 DENND10 COIL PRPF40A PEX12 XPOT DENND1A ACVR2B STK35 SOWAHD MRPS6 TPX2 TMEM214 CTSV TNS2 SIDT2 HPD NOP58 PSMB9 KIF5B
CALR3 SSBP1 TOX4 SLC71A1 CSF3 SMOC1 ITPR1 STAG1 TRMU SYS1 OSMR NOXA1 HSPA5 ANKRD17 MBD3L1 KLHL20 CNTN2 TUBD1 TEAD3 DCAF6 CHCT1 UGCG ARRB1 BRPF1 REN
NFIB MRPL32 TAF4 TCTA ATP5F1D DNAI4 VPS13C TRIM33 DPF2 NOL3 MAT2B EIF2AK4 CIAPIN1 EPS8 SCAMP5 PKP4 ZNF549 RBBP5 LIN37 XPC TTC4 STRADA CREG2 LRRK2 PITPNM1
UCK1 CCDC146 C2CD2L WDR27 LYSMD1 KLF16 RORC FIRRM VAMP3 E2F5 COTL1 FBXO28 HIF1AN MEGF8 DRC4 PCBP1 CIT GLG1 CFL1 SPRYD7 ZNF253 EXOC6B RBM39 CEP57L1 SYN1
EZH1 EFNA2 TCEA1 WDR35 MAPK1 UQCC6 PGAM1 BRCC3 AMD1 ST6GALNAC6 DCAF12 ARID5B VPS8 IMP4 RO60 CGRRF1 USP30 UBA5 NEK2 ARMH1 CSHL1 ACOX1 GSDMD FOXP1 ASCC2
UFSP1 SPHK2 SLC7A2 ILF3 ZNF746 JAM3 TMEM51 ANXA9 NME9 MARCHF5 MXRA7 SAXO5 SPATA20 MTA1 DYNC1LI1 PLEKHG2 NCSTN GGA3 PEX6 WDR91 CMSS1 ZNF274 KRR1 VPS28 RPL37
REPS1 DCAF5 MATR3 STX10 RAB32 DSN1 TSSC4 CES1 SLC24A1 IPPK FOXQ1 PEX39 TIMM29 AP3B1 STMN1 RRBP1 EDC4 SLC8A2 PLXND1 CMTR2 ZNF547 NAGA NFKBIZ KLF11 NINJ1
METTL22 MRPS24 KCNC1 ZNF565 NCOA5 DNAI1 DAPK2 G3BP2 DUS4L HRAS SNRNP200 TMED5 BFSP1 UBXN1 RAB24 RXFP4 APC PLRG1 ZNF606 SLC30A1 FAM114A2 HS3ST2 FAM76B NFKBIL1 STK40
PRSS16 MTMR2 PLAA LCORL QPCTL CPSF6 SERPINH1 KCNC3 ZNF529 RPTOR COX7A2 SOD1 KIF23 SHLD2 SLC25A45 SMIM30 MYOM1 WDR74 ZNF286B TMED8 IL17RB RALGPS1 GALE OPTN ACSL4
SYT17 EXO1 HLTF E2F6 ALG14 C11orf52 TWNK TTC7A DLG4 SYNJ1 KRT15 PACSIN2 TRPC7 STOX1 FUCA1 UPK3BL1 LTBP4 PYGO2 MND1 STARD4 ATAD1 ARL5A HELZ SANBR YARS1
DPY30 POLG ZNF625 FAIM DCAKD PCDHA7 GYG1 GNG7 CTNNBL1 RAB42 EXOC1 SLC48A1 KDM4D CLN8 GBA2 SORBS1 IRAK1BP1 FSIP1 PTCD1 C19orf53 DIS3L IL34 PNPLA8 TAF9 RAB43
ELN BIVM DPH7 ST7L FRMD4B GLB1L TECR PLBD2 NFE2L2 DUSP10 RNF168 MMACHC TSNAX-DISC1 RUNX1 EFTUD2 PARP3 TMEM37 PPP2R3C FAM156A PFKM HTD2 TAF13 HMGN3 ATP5F1B HNMT
RPS25 ALG3 VHL TACO1 AASDHPPT ADCK5 SMTN ATXN2 GABBR2 AP1M2 EMID1 KDSR LAMC1 SMURF1 RELCH HNRNPH3 ZNF280B OCLN CMTM6 SP7 JPT1 NDOR1 CFAP54 EIF3D TENT5B
ZNF689 NFU1 DLAT TARS2 PSMG3 CSK PRMT2IP NCOA4 SLC39A1 DYNLT1 FAM110A GATAD2B SERPINA3 PNPLA3 INTS12 TIMM21 ADAMTSL5 ZMAT5 DEPDC1 MON1B GNB1 PTPN2 CACYBP SDHB INPP5D
ELOVL7 ORM2 CABP1 RGS14 ERI1 CBX3 NEXN ZNF446 CNPY4 TFIP11 CHMP1A DHX30 MAGEF1 CPQ SLC9A1 CLK1 COG3 PTMA TMEM50A RELA SLC17A9 TTC13 SLC35E1 GPT2 ZNF254
TMEM177 TMEM40 UBE2A ZNF581 PACSIN3 DYNC1I2 ANP32B RBM6 OSGEPL1 DAAM1 BPTF FBXW4 PSPC1 ATIC COG5 CCER1 ARHGEF10L ZNG1E TIMM9 NOVA1 RPS6KA1 PPFIA1 SON OSBPL8 POLR3GL
PARD3 COASY EEF1D C17orf75 SCAF4 CUEDC2 GIPC2 RAB4A ARRDC2 RUNX2 SMC2 CPNE8 SAMD15 HDHD3 RSPRY1 LAMB2 AKAP3 PAQR7 SPAG8 TMEM14A NR2C2AP EMC2 IKZF4 MKNK1 FBXO8
TYSND1 CFAP206 FBXL6 LPCAT1 LPAR1 STAT2 RADX GXYLT1 NOL9 TMC4 ATP7A TMEM245 XRCC1 TMA16 ITIH4 GABARAPL1 FAM237A ZNF410 RBBP6 SHCBP1 GFM1 ZNF7 POGLUT3 SZT2 RIPK2
MGST2 DIAPH1 C14orf119 GALR2 CHD3 CAPN10 ZNF696 NKX6-3 GGA1 AMBP RDM1 MAPK8IP2 CCNF RANGAP1 UBE2E1 GCAT WDHD1 PTK6 SLC38A9 PMS2 DOK1 PLK3 SLC44A1 GFI1B CEP350
VGF ZC3H3 LIMCH1 BORCS7-ASMT GDNF DOP1B PPP1CC RAF1 GTF2B ACTMAP PLGRKT THEM4 ANGPTL8 PSMA5 H2BC17 ZFAND2B FLT3LG TRAPPC5 ATOSA TYK2 ELOVL3 EIF4A3 SYCE2 ADAM28 ERN2
RPS10-NUDT3 GPRC5B FAM50B TXNRD1 QTRT1 GRHL1 CDKN1B MREG GOSR1 PPIP5K2 PCNA LRSAM1 CLCN3 KIF11 AQP3 MOB1A WDR47 EGR1 SYNJ2 ENTPD5 DNER SLC66A2 TFF3 WDR81 SETD6
GEMIN4 ASXL1 ZNF331 PLPP3 DENND2C RRP36 SYCE3 CNTRL TAF7 HELQ CRCP CHRAC1 LOX RPL36AL HIP1 SLC22A23 B4GALT4 ANKRD42 CREBBP GLIS2 EXO5 MFGE8 INPP1 TMEM260 PCDHB9
FBXO25 ZNF707 RASIP1 PEX2 SPRY2 EIF2AK1 TICAM2 SCRIB RNF169 ST3GAL3 IGFBP3 DNAAF8 HNRNPLL NUDT15 DMXL2 TPGS1 NUCKS1 SLC36A1 ATXN7L1 FXN GSR SPSB3 SGSH KPNB1 ROGDI
SEM1 AIRIM CCNT2 KIF16B PPP1R13B RHNO1 RNF215 HBEGF ZNF230 CCDC71 TRDMT1 SUGT1 PRKRA CENPB HAVCR1 PPP2R1B OXNAD1 TMEM107 PPP1R3F ARHGAP40 DDX46 SLC52A2 EVI5L DAGLB TRAPPC12
GCNT1 PAFAH1B2 TOMM70 PSMD4 NUB1 RIOX1 RICTOR TNFAIP3 SAT1 CLYBL BORCS5 SCAI FCHSD1 NAA25 TIFA ATP6V0A1 TSSK6 CLASP2 GIGYF2 AIFM2 NFE2L1 HROB ELOA PRRC2A ZNF83
PRR7 PBDC1 TEX261 PXMP2 ANKRD53 XRRA1 MACO1 SNRPB EFL1 SIRAL1 TTLL13 QSOX2 CEP250 GATB JADE1 RAPGEF1 QSOX1 FAHD2A LYPLA2 COBLL1 ACOT2 XYLB SPMIP6 TYW5 YPEL1
NEURL2 EIF2A ZNF778 CARD8 IQCK ZNF189 CHD4 TRAPPC4 CCZ1 TXN2 FEN1 GSAP ZNF625-ZNF20 PSMD9 CNIH2 SNAP29 AGBL3 CCDC157 ZNF233 MARCHF9 RACGAP1 FKBP14 TIA1 TRMT1 PURA
ERCC1 PABPN1 DNAJB11 RPL15 ABRAXAS2 NACA TATDN3 CHST8 RPL11 GTSE1 TUBA1B LMAN1 BMS1 CHCHD6 SEC31A PDZD9 ATP5MC2 SAT2 YOD1 FOXN4 COPS8 CZIB MYL6B PTPN18 ARSB
FCF1 PRKCSH DNAJC28 NELFA ZC2HC1A ABCC12 ACYP1 FAM32A RPSA ITGA2B TMEM234 MEF2B HMG20B LOC441493 NMT2 ESD WDR55 CDC42SE1 SEH1L BLZF1 ZNF879 TRA2B OXA1L UBN1 LAMTOR3
ISL2 EPHB4 KLF5 TUBA1C AARS2 CDC42EP2 AP3S2 COQ10B ERN1 ALG10 FOXL1 PICK1 ABT1 ACOX3 TMEM248 EPB41 TMEM222 SEC61A2 ZNF266 EEF1AKMT3 SNRPC ZNRF2 PTCD3 TNPO3 CALM1
FBXO24 SMLR1 PBXIP1 IPO4 FAT3 MAGOH LCK STEAP1B PDSS1 CNTLN PRKAG2 TSLIG3C IFT80 TNRC6B BRD2 TF USP25 CLGN ZNF326 CTU2 PNPT1 PFKFB3 PNISR AMOTL2 HNRNPUL1
HES4 ULK4 CASP10 C17orf113 TRIM25 RPL29 IGLV1-51 FDXACB1 CCDC15 NAA60 MYG1 ZNF100 TMEM45B GK5 AFAP1 SKIDA1 CS ATP6V0D1 ZNF425 GPR19 FZD4 MOB4 UBE2Q2 KCNH1 SPPL2B
DHRS4 SHF LIG3 ACTG1 RPS6KA5 CUL3 GRSF1 MEX3D MFSD11 PSMB4 AKAP11 MAP3K1 SLC25A19 TPCN1 FGFR4 BAMBI MAP2K5 NQO2 G6PC1 CBR1 SKAP2 APOB ISG20 POP7 HPS3
KANSL3 PDE4DIP LSM11 GCH1 SH3BP5L TRAF2 FCGRT PRIM1 RAMP2 PREP UTP4 TPM3 MRPL3 NPLOC4 APAF1 PIAS3 TMEM101 SRC IDH3A TERF2IP DOCK7 ARFIP1 TXNDC11 TRIM15 OLA1
PAG1 ARG2 OLFM1 SLC27A5 ANG JAML FBH1 PNPO SSUH2 UTP25 BLTP3B SELENOF SIX5 MYL12B ANGEL2 NPTX1 PTPRJ CHD8 WSCD1 SLC4A7 RPL35A IFITM2 SMG8 TMEM268 HLA-A
BMPR1A CTSH STAT4 MPZL3 WDTC1 ZFYVE1 HSD17B10 TOM1L1 HSF4 RRAGB NDUFS2 APLP2 GTF2H3 GPHRA CTNND1 ATP6AP1L ATP8A1 SYT5 ABAT EME1 POP4 METTL18 DPP3 KLHDC10 SLC4A1AP
RANBP9 CASKIN1 PDGFB NBEA ORMDL3 CDKN3 INO80E C9orf72 ABCC11 CERS2 LTO1 GLCCI1 KDELR1 ZNF697 OLFML3 RPL7 NDUFAF5 LPIN2 NAT10 MCMBP CBFA2T3 ZNF33B RAB11FIP3 LMNB1 SRPRA
ATM BAIAP2L2 ZNF790 SF1 SOCS3 CRNKL1 MPV17L SYN3 ANGEL1 SMAD7 POLR1F CSRNP1 CCDC39 RASL10B EOGT STK10 SRGAP1 COMMD4 SLC18B1 ACVR1C AUNIP PIGH GPKOW SRPK2 PEX14
ELL3 NFATC2IP RNF166 RHBG SLC9B1 SNRPF ALCAM ZNF627 NCR3LG1 LSM8 YPEL2 GPN2 VAX2 SUZ12 TMEM33 RAD9A HAUS3 AGRN FAM81A COMMD9 MTMR14 BFAR TEX55 ARL8B EI24
IER3 CCDC167 NDC1 SAP30BP SH3BGRL3 RPL34 LYPLAL1 SERINC5 FOXC1 MGAT4B C9orf43 ATP5MF ITGB4 VARS2 SYNGR2 FOXP4 SEMA3F OLFM3 ZBTB43 SLC25A51 NDUFS8 EPB41L4A S100PBP TBL1X MBP
MAFA AIMP2 DYNC1H1 C5orf15 LARP4B MAST2 ATPSCKMT SSH2 POGK CYB5D1 TSNARE1 ACP2 ETF1 PHKG2 POU2AF1 PLS1 LIFR MPV17L2 HSD11B1L ZBTB2 MRPL57 LPGAT1 TMCO1 VPS4A CALB1
TM9SF2 NPC1 SFT2D1 SLC38A6 PHF10 DYNLT4 GOLGB1 MESD SDHAF2 UPP2 PBK NOP16 PSMC4 TPST1 PLEKHO2 AGPS MARCHF4 NUFIP2 SLC35E2B TBP CADPS PPP4R2 UTP6 ARHGAP32 TYMS
CTU1 ARL1 ROCK2 GINM1 TM9SF4 MARK2 ZFAND4 TMEM98 SNX18 TOX3 ZNF724 CYP4F12 TNRC6C DNAJB2 UBE2D1 NFXL1 KIF14 CDK8 CTSC KDM5A CES3 DNAJC14 CCDC171 RFX1 GPALPP1
MIS12 RHOT1 CBX1 HELB KIRREL2 ZFP36L1 TTC39C SHARPIN CHFR HMGA1 RNF185 PDGFRB TRUB1 RCBTB1 FOXN3 B3GAT3 TRIR DDX55 ADAMTS14 PPARG C2CD2 ZNF570 HILPDA ATOX1 JTB
SHPRH BET1L SPRED2 HERPUD1 RPS20 FAM3A TMEM181 MOSMO TK1 COQ4 MORF4L2 PALM SPATA12 BRIX1 B4GAT1 FBXL8 WASHC4 AIF1 LRP2 GPER1 MRPL21 NCAM1 TXNDC17 ZNF112 ZBTB20
UBE2I TIMM10 CDC123 FIS1 PCDHB16 AKTIP PLG RNF138 KPTN LOXL3 HJURP ATXN1 TMBIM1 ABCC3 ZBTB35 SEMA4F MUL1 DCAF17 TRMT13 CDKAL1 HDGF SAP30 TMX2 SP4 TSLIG3B
LCLAT1 DDX39B ENOPH1 TMEM131L MTOR SBK2 RESP18 UHRF1 WASHC2C RND2 MTTP BOD1L1 MAN2B2 ADSL LZTS3 MBLAC2 YJU2B COQ5 ALMS1 SMC3 ACER2 DAXX DBR1 ZNF692 MED18
TMEM97 PDK3 NLRP1 RBM25 ARHGAP11B CBFB PNRC2 HASPIN SLC25A15 TAF1D NUDT1 STYXL1 E2F4 FN1 TJP1 LDAH DRG2 NIPAL3 CHPT1 PPIH COG4 MMS22L CLPB APPBP2 RNF223
ADO ZFYVE16 XKR9 GOT2 NELFCD TMEM65 UBE2E3 NUP153 EEFSEC ENPP3 LRRFIP1 DGKK PCGF6 PRPSAP1 LEF1 CENPV TCP11L1 IDH3B HNRNPA3 RNF24 TUBE1 STX1A UGGT2 TCP11L2 RRN3
CORO1C PWP1 SPAST ABCB6 MRPL40 CAPN2 PLXNA2 NEUROD4 ZCCHC9 YTHDC2 HLA-DMA CFL2 CHDH MAB21L4 HIC1 DNAJC11 PUM1 CSMD3 RASGRF2 SLC25A13 TAOK3 LPAR6 SLC26A2 FTL AAGAB
FLRT3 ITPA ECH1 HSPA4 NAPRT MCM7 KLC2 HYOU1 HMGN2 ZNF566 EIF1AY ZNF26 FUBP1 HRH3 COX7C UBE2T TAF6L NOG CAMKK2 NDUFAF3 NSUN6 SCO1 NEK6 EEF1A1 DDX54
ST6GAL1 RNF150 CUL4A GCN1 CCDC97 ZNF496 PUF60 SPATA4 VWC2L ANKRD13A IGF2BP1 HEXIM2 UMAD1 RPL8 NANP PIGG FPR1 LACC1 STRN4 PIBF1 CKAP5 ATP6V1E1 OSTC PDS5A RGCC
WRN ASB8 DSP ACAT2 WSB2 LRRC59 ALDH1A1 INVS CCDC150 RHEX MBTPS1 PGBD2 KCNH3 BTG3 BEGAIN PTEN DISP3 PDE4C DYNC2I1 CYP27A1 GNB1L MRPL53 UACA NKX2-1 DNASE1L1
MTFR1L HID1 MRPS10 NOS1AP PSMG4 PRC1 ZNF527 CHST12 IFT140 STX7 NEDD1 CRIPAK FUT6 SCFD1 GNPTAB CCNY N4BP2L2 TM7SF2 ANKLE2 CDK5RAP2 IRS1 TRIM59 ZFP1 DNAJB13 PRICKLE1
TLX2 CCDC148 NKAPD1 ARHGAP4 MZT2B NUP160 STX8 ASPDH UNG UBA2 PGP TSEN54 IRGQ DNAAF9 KHDRBS3 SYAP1 MRPL10 MIEF1 UBE2O MPZL2 TBX10 M6PR AHSG SLC4A2 PWWP2A
RMDN1 CCDC88B FITM2 SLC2A1 RAB11FIP2 THOC5 RPL38 SCAPER LIN7C EEF1AKMT4 ZNF688 ZNF165 ANGPTL4 DOLK MAPK12 FRMD3 METTL25 GATAD1 CCT3 WASF2 SLC34A3 SPATC1L NOL6 RFC3 IMPDH2
SMAP2 SPP1 WDR82 TCIRG1 PAPOLA BIRC6 TRIM27 ID1 TRIM32 ORMDL1 CCDC85A KDM2B GET4 TNFRSF14 FAAP100 SYTL1 C4orf33 FAAP20 ZNF609 HK2 TEX30 HINT3 NIPBL RTN3 INTS10
LRRC46 HNRNPAB KIF5C CYP20A1 PARN RPS27L CDCA3 ACTR3C IGSF10 NEMP2 CCDC121 SMIM18 TMEM256-PLSCR3 SPTLC3 CDT1 ADA CARINH TPI1 ZBTB38 EDN1 ART4 NDUFB6 PHKA2 TXNDC15 KCNAB2
DDIAS DDX31 CTSB SLC25A12 SSR1 PROSER1 STPG1 EIF2S2 EPHB3 SSH1 LCA5 ETV5 RP2 MRS2 SSR3 VMP1 ZNRF1 TTC21B TM4SF1 MALSU1 TVP23C ZNG1F GANC C2orf68 SGK3
SEC61G JOSD1 DNAJB4 PGC ARPP19 TADA2B DCXR MPP2 KDM4B CLDN11 HEXIM1 ARFGEF1 OIP5 TBCD SDHAF4 PARD6B PACS1 MKRN2 WDR87 SPINK1 CDKN2B TMEM254 ALDOA GPX2 BTBD10
UGT2B10 CPN2 BMERB1 CYB5R3 PPME1 MRPL47 MRC2 PUS10 ARL2-SNX15 SPTBN4 ARL4D NRF1 RPH3AL APEH PSMC1 NIPSNAP1 ZNF280C PLS3 ZNF771 EIF3B C3orf38 ESAM NES LIMK2 TOB1
RPLP1 ELAVL1 RIGI DMWD ZNF490 FMNL1 MKNK2 RPS3 SVIL KNSTRN LHFPL5 BUD31 SEC14L5 GSE1 RAB11FIP1 BAIAP3 CLU KYAT3 RHBDD1 HSPH1 HACE1 PPARGC1B ABCB9 SLC37A2 PRKAA1
PSTK ZFP30 KCTD8 GCC2 RTBDN IFT25 TMEM106C NDUFAF4 KHDC4 FBXL18 SMIM19 GTF3C6 PTRH2 MTG2 CT45A10 TAPT1 GFAP ZNF282 FSTL3 PPP2R2A PFKFB2 PEX10 VDAC3 FUS ANKRD20A4P
MED28 LYRM2 ABHD2 TRAPPC13 PARK7 SOX18 FANCA VPS9D1 CBX8 SNAPIN DDX19A UBQLN4 NFKB2 USP9X TMF1 NDUFAF6 DIXDC1 SNX29 FIP1L1 SHISA5 HNRNPUL2-BSCL2 C12orf43 SUCLG1 WNK1 CIC
MITF ZDHHC1 RAB3IL1 ENGASE LMTK3 YWHAE HPF1 PAFAH2 EFHB CHRNA2 ZNF652 TRIM21 CLUL1 GSTO1 METTL5 POMZP3 FUT5 ATF2 NBPF19 PPP1R16A ERO1B NCEH1 ENTREP3 RAD1 DLG3
RHOA TTLL9 RPS6KB1 ZDHHC17 OTUB2 CALM2 TMCO4 CD24 ANKHD1-EIF4EBP3 ELP5 SLC16A1 EIF3H SLC23A2 MARK3 NMD3 CRYZ QRICH1 SNX1 NIPSNAP2 BCAP31 ING1 PGBD1 NSMCE1 NMB CHRNB1
NBPF9 TNNT1 ERH NSMF MRPS17 MOB3A PPP1CA SMAD1 TMC6 E2F3 BCL6 CDC16 AMDHD2 PSKH1 TMEM41A KIAA0753 PMPCA WDR62 TRAPPC9 TYMP LMNA ATG101 DNMT3B LTAP1 QNG1
DMAP1 TMEM64 TMEM11 ABI2 SUMF1 GLB1 MVK RAET1E MCAT RAB20 AP1S3 ATP5PB NOXO1 SNX8 TM2D2 BMI1 RPS9 ZNF91 ALG1L1P SURF4 C9orf85 DNA2 TMEM179 METAP1D PLCG2
FAM131A TAF2 SNRPD3 ERI2 AXIN2 CCDC122 SSBP2 YME1L1 METTL26 SCNN1G PEX3 ZNF346 CCDC77 HNRNPA1 POLR3D AKR1C3 ZNF117 KCNIP2 AGPAT1 FKTN PARP11 AKAP17A MRPL27 ZNF827 AP3S1
INPP5F LRPAP1 NDUFS5 TMEM45A NT5DC3 NF1 ZBTB34 FASTKD4 CCDC125 FOS TRPC1 CUL7 RHEB CD8A CD19 EARS2 OGT MATCAP2 DNAJC12 ZNF317 DVL1 HAUS5 ZSCAN16 POMGNT2 NCOA7
ABCA3 TMEM128 KCTD21 AGAP1 TAFA5 RFWD3 PLAT ZNF684 CASTOR1 BBS12 PARP10 PPIL4 AHCYL1 SAXO1 KNOP1 TRAF6 DBNDD2 MGAT4A SLC25A44 NDE1 GPATCH4 BSN DDX3X HNRNPD ACTR5
TBCE EEA1 ZSWIM1 ZNF589 RABGGTB LUZP1 LYSMD4 LRP1 SHBG CYTH1 UQCRC1 STT3A ZBTB42 LPXN FAM114A1 NIP7 ZCCHC14 SCCPDH ARX WDSUB1 AP3D1 TIGD6 SHFL PSMB7 NDUFS4
SLC33A2 ARHGEF12 PTDSS2 CAGE1 KCNB1 TFDP1 ZNF445 CCAR1 MGA RAB33B PPM1H REXO5 CPED1 PAAF1 ZNF516 QTGAL MFN1 HSPA6 TRBV14 POLR2D NYNRIN GTF2H4 LRCH4 TMED7 SYNDIG1L
RPS17 USP19 CORO1B ROMO1 TAS2R19 RASSF7 ZNF569 TSPAN31 COPE GNG4 TTC34 BASP1 MAD1L1 AGK AFMID PPIA LPCAT2 PIGBOS1 BTBD1 ALAS1 NADK2 ANKRD23 PRPSAP2 NOMO2 NFAT5
BRD3 XPR1 MTHFD1L CFAP20 SH3TC2 SGSM2 RAB31 NOB1 NOL7 CENPU CTNNB1 CCNE2 LBR TOMM5 PPP1R15B SSX2IP SKIC2 GALNS CCBE1 TULP3 IARS1 TNS1 NPEPPS SREBF1 VEZF1
HIKESHI RIF1 NDUFV1 KCNH6 ESR2 MACROD1 CACNB1 NUTF2 NT5C3B TKT EXOG TSR1 TCAF2C RGS9BP SFPQ RAB37 ZBTB44 CDCA2 ZFC3H1 PRTG BAP1 PAQR4 RABGEF1 PRKCZ ADAR
RAB10 WDR83OS ZNF431 ATP6V1B2 EXTL3 RCOR1 GALNT4 BLCAP FAM216A MRPL55 EXOSC6 CNOT12 DNAJC27 EPC1 CYB5R4 PRMT7 PITPNA UNC13D RAB3A UBE2J2 ABI1 TIGD2 IRF2BP2 ZNF510 FBXO38
FAN1 PYURF RPL9 SRGAP2C RPL6 NKD1 SCGB2B2 NDUFA12 ATP6V1E2 POLG2 SRSF9 OSCP1 SZRD1 ATN1 C10orf90 DCTN1 ZNF205 MASTL SLC35F5 PSMB5 SLC31A2 TAOK1 CLNS1A RPS12 ZNF709
TCHP ANKRD6 VPS26C PPWD1 MYO19 SMG5 SPCS3 CNOT6 STARD10 CD59 PPP1R15A FOSB PCDHB13 PRPF4 RTEL1 SHC4 SLF2 FANCC ARK2N DELE1 CLIP1 VPS52 AP2B1 ITIH1 SUPT7L
NME7 GGACT RCBTB2 CPEB3 PGBD5 SNX10 CBLB GNA12 IST1 PDCD7 ZSCAN5A PPP1R8 ZNF417 ANAPC2 ECHDC1 FSIP2 POFUT1 PSMC3 PLCXD1 HABP4 SMARCA2 VPS25 LUC7L PASK COX8A
TTYH1 MIMS1 GTF2I NQO1 PSCA MYLIP SLCO4A1 ZNF185 RPL26L1 VRK3 NEDD4 ZNF224 TSHZ1 MLKL MPHOSPH9 PLEKHG5 ADAMTS6 LRP10 BCL7B LARGE1 MRRF SKP2 ALG1 TMEM179B TMEM86B
ACADSB TAF15 NEK8 FANCD2 LSR MGAT1 H3-3A SEC24A ADAMTS17 THAP8 DMTN RPS6KC1 NMNAT1 TRBV20-1 SETD1B PIAS1 KRABD3 NHSL1 FAM117A B2M FBXL12 CASTOR3P MAP4K2 ABCB8 WDR12
MEN1 TTLL4 KIAA0232 TNIP2 B4GALT7 TCF7L2 ZSWIM4 SYS1-DBNDD2 CHMP3 CEP152 CAPS MUCL1 UBP1 MED31 CRAMP1 UQCC3 RASSF5 LAMP1 FASTKD2 DSCC1 RPUSD3 PSMD8 ARNT CAPRIN2 FNBP1
ANKRD18B MUS81 SOWAHC MOSPD1 DBT ZC3HC1 NSA2 SCYL3 TRIT1 CATIP LRRC75B RNF11 FBXO7 CYBC1 MPPE1 FBXL19 UQCRC2 ZNF761 RNF19A BOD1 MET HNF4A GPR162 FKBP2 SDAD1
TTC39A ABCB10 C8G UBA3 PHC3 IER5L PEAK1 WEE1 KPNA2 TPRG1L ATG10 ARFGAP3 FUT2 ZNF321P INSR ZNF888 GNA13 CNIH4 INSIG2 ISG15 MRPL18 DNTTIP2 PCDH1 ZRANB3 ZNF354A
ZNF511 TAF10 AASDH CDK12 LDLRAP1 RYK GSN NLRC4 PTBP1 GABARAP MOB3B NAGLU MMS19 ADNP ATP5MC3 CGB2 LMNB2 FRK ZC3H7A ZFP36 CERT1 PPP1R10 ZNF747 ZSCAN30 ZNF862
RAD51D DEPDC1B SPG11 TMTC4 RAB11FIP4 MIS18A ANKRD55 NPAS3 ING3 B9D2 G3BP1 DZIP1 DHCR24 YWHAG PTK2B PIK3R3 RNF170 GADD45GIP1 PSG8 CD63 AKAP9 ATAD3B ERBB3 FLVCR2 SMG6
AGBL2 CYB561D1 FKSG59 ARHGAP18 NAT9 GATD3B THAP1 TCF3 CLDN1 DUSP13B CC2D1A DHX38 MASP2 HYCC1 ACP1 LEO1 ARID1B ATF7IP DOP1A TSN CYGB ARHGEF7 DHX16 LDLRAD4 RGP1
ATG13 ALS2 STK38L NNT PET100 CASP1 ROCK1 DDX19B CSRNP2 UBE3D CHID1 TXNDC9 SPHK1 SWSAP1 AP4M1 MRPL33 MYO15A UFC1 MED9 TLE3 ORC4 NUP62 F11 FAM174A IKZF5
BPIFB2 SARDH APC2 UBXN4 UBR7 SETDB1 PLPP2 CYP2E1 SKA1 ADAT2 CXXC4 NDUFA3 TLN2 THUMPD1 ZNF875 DCAF16 FSD1L ALAD DNASE2 CWC27 OAZ3 TMEM39B PCCA COPS9 TUT4
TRMT10A SNX2 IGLV6-57 ZDHHC3 PGPEP1 FAM219B EIF4H HEATR1 ANAPC15 EAF1 HSBP1L1 TMEM9B CDC25B ABITRAM EIF2D ATP9A LSM14A C18orf21 PRPH GTF2A1 UBE2H YTHDF2 ONECUT1 USP5 RREB1
POLB MICAL3 KITLG HGH1 LMNTD2 NUPR1 ARMC12 PTP4A2 TMOD3 CCDC38 ZNF232 SLX9 MARCKS PES1 LRRC8C SH3PXD2A TSPAN13 AIG1 UBN2 APOA2 KIFC2 MTO1 C4orf46 CROT DNAI7
KLHL28 BTBD19 GSTK1 ESF1 HP1BP3 SMARCA1 UQCRB B3GALNT2 MRPL45 ZSCAN31 AGBL5 CCT6A ABCC10 MRI1 ANKRD11 METTL14 MIPEP SNAP47 KDM4C SARS2 PWWP2B HAUS4 PFAS ARMC7 KIAA1586
SH2D2A VANGL2 SOX13 FBXW7 CAMK2B MGAT2 ANKRD13B DENND5A TOR4A PRKAA2 PHF21A FBXO9 KDM3B COL16A1 ZFP82 PITPNB MDN1 TSC1 GLS2 PTPRN2 CALCOCO1 METTL8 NR2F6 BSCL2 AIFM3
ZSCAN23 TAB2 ZNF121 PHAX RAD9B PIGW SLC35D4 HSPA1L CFAP184 ATP7B DENND3 DEK SEL1L CAAP1 TGDS SPMIP8 CDC42EP1 CLTCL1 BCL7C SLC30A5 AP5M1 NCBP3 KDM8 ZNF2 PCBP2
ACLY TMEM161B RPS26 PAK4 MARS1 UBIAD1 ZSCAN12 NPIPB2 SERPINA10 BCL2L2 HRCT1 ZC3H12A CACNG8 DYRK2 ZDHHC23 NOAZFP NT5E GSTCD SNRPG LMTK2 SASS6 KCTD10 NSD2 OARD1 STAG3
FAF2 DOK6 NDUFB10 EIF5 SMARCD3 ETS2 PLCG1 MTURN NFE2L3 NKPD1 ACBD7 CHMP6 OCIAD1 MCEE TSEN15 KLF6 SNIP1 FAT1 DEPP1 PREX1 ACE MAP3K4 STK3 SYCE1L TMEM209
GGT6 MAPKBP1 ABHD18 MRPL48 AMDHD1 GATA2 IL15RA SLBP ZNF839 MRFAP1L1 MRPS28 ALKBH1 ZNHIT2 ATP5PO MRPL54 TP53I13 ACOX2 RPS4X AMER3 RGS9 GNG10 SCAND1 PITX3 DDX25 TRAK1
HEATR4 CMTM3 SPINK9 EBF4 ETNK1 PCLAF CD72 MAF1 C17orf67 PGRMC2 AGO3 LIMD1 CPOX ANKRD54 MORN4 DAB2 TRIM2 DUSP7 CRLS1 DNAJC30 ZSCAN9 SDHA GPR158 NPM2 NME6
GGT7 TBC1D16 IPO9 RPP25L ZNF430 RNPEPL1 PLEKHG4 FAM20C NCKAP1 ZNF214 TKFC ALDH1A2 SLC30A9 CDK5RAP1 TIMM50 STX4 UIMC1 ENO3 VPS50 FAM241B SALL2 ZNF12 LRRFIP2 POLE4 FBXO45
CA10 RPS16 ABHD13 NAA35 SIRT5 THAP7 DHX37 SUV39H2 TRIM71 CCDC51 RUMY2 STK17A TM2D3 CFAP210 TOMM34 SCNN1A CYP7B1 YAF2 CGB7 GSPT1 SF3B3 ZBTB40 CEBPZOS ARMC10 SETD5
LRRC37A3 PLPP6 NR2C1 TOLLIP ANKRD1 RXFP3 NR1H3 ANKRD39 MAP3K11 TSPAN9 RNMT KATNB1 PPP2R5B HSPA2 ADSS2 ABHD5 FRAS1 EGFR IL6ST MTHFS ACTR3 TIGAR DVL2 ARSD ABCB7
IKBKB EFHD1 SOX9 TTLL7 SNX19 ODAD1 NECTIN3 GOLGA4 PDGFRA RORA SLC12A4 LGI4 TRIM13 ATP5F1A BCKDHA C6orf136 SLC45A4 FAM135B STIP1 FYTTD1 UBAP2L PDXP ADAM29 RAB27A PRAME
ODAD3 SIRT1 HMBOX1 MXI1 SH2B2 BCAT1 CCNB2 C1GALT1 NCKIPSD ZNF138 ERICH6 SLC25A22 CAPN7 ALDH9A1 XRCC4 IQCH SLC4A5 HECTD3 MEPCE INTS4 IGHMBP2 RAD50 TPRN MTMR9 PEF1
COX6A1 TBCA NEK9 SQSTM1 SYT14 CDC20 ACADS ATG4C BUB3 DHRS2 TIMP2 ZC3H8 METTL4 ASAH2B PANK3 HSPD1 NGFR HMGB2 TMX1 TBCCD1 MAN1A1 CAMTA2 HOMER1 RPL22 CDC50A
MICU3 BARD1 PGRMC1 RABGGTA POLR3G SLC12A6 SLC49A4 MISP3 DMGDH PAM CHADL SMAD4 USP36 PPIE TRIM44 ZNF23 MAPK8IP3 MSL1 POLR2K POLA1 CLASP1 VSIG10 PCK2 ZNF385C PDLIM2
SRRM5 SCAND3 SIPA1 RAB5A ZNF853 ALG11 CCNG2 SETD3 L3MBTL1 ATP23 WIZ RSU1 RPS6KA4 ANAPC5 ABCE1 ANKFY1 MED17 PRELID3A ERMN ZNF236 PGS1 PSIP1 ALPK2 SEMA6A MYO1B
GNPDA1 ABHD12 HEY2 MTERF2 TRMT1L MAD2L1BP MAIP1 PIP5K1B CD160 UQCC1 GUCY1A2 FOXM1 GLMP GTF3C3 DR1 APOLD1 PLA2G6 BACE1 SLC39A3 MIEF2 SUB1 ZDHHC2 ACOT13 SUSD2 VPS37A
C4orf36 CEP41 SPAG5 PDZD7 COPS6 PHF14 HINT2 FZD6 PROZ DCAF7 ZBBX ZNF226 CLPP OSTM1 SMG1 MRPL2 SUPT16H ERMARD ACOT6 SMPD3 SPG21 NDUFAF8 CHST15 LRRC28 CCDC3
UVRAG XRCC2 TOGARAM1 LY6G5C ACACA SCRT1 ZDHHC24 DALRD3 GOLM2 ZC3H10 STING1 DNAJC5 MFSD6 DGCR8 TP53INP1 GSDMB DDT KCTD19 DNAAF4 RBM15B NDUFA9 C1S RAB18 TATDN2 HSPBAP1
